Organism: Homo sapiens
Source: Enrichr library Rare Diseases AutoRIF Gene Lists
Set type: genes associated with a disease
Resource: https://amp.pharm.mssm.edu/geneshot/

Genes (36):
- ABCB4 (ATP binding cassette subfamily B member 4)
- ACE (angiotensin I converting enzyme)
- AGA (aspartylglucosaminidase)
- APC (APC regulator of Wnt signaling pathway)
- APLF (aprataxin and PNKP like factor)
- APOB (apolipoprotein B)
- APOE (apolipoprotein E)
- AVP (arginine vasopressin)
- BAD (BCL2 associated agonist of cell death)
- C3 (complement C3)
- C6 (complement C6)
- CASP3 (caspase 3)
- CPT1A (carnitine palmitoyltransferase 1A)
- CPT2 (carnitine palmitoyltransferase 2)
- CRB3 (crumbs cell polarity complex component 3)
- CRP (C-reactive protein)
- CYP2E1 (cytochrome P450 family 2 subfamily E member 1)
- FAS (Fas cell surface death receptor)
- GAN (gigaxonin)
- GPT (glutamic--pyruvic transaminase)
- HADHA (hydroxyacyl-CoA dehydrogenase trifunctional multienzyme complex subunit alpha)
- HADHB (hydroxyacyl-CoA dehydrogenase trifunctional multienzyme complex subunit beta)
- HFE (homeostatic iron regulator)
- IL18 (interleukin 18)
- ITCH (itchy E3 ubiquitin protein ligase)
- KY (kyphoscoliosis peptidase)
- MARS1 (methionyl-tRNA synthetase 1)
- OLAH (oleoyl-ACP hydrolase)
- OTC (ornithine transcarbamylase)
- POLE (DNA polymerase epsilon, catalytic subunit)
- REN (renin)
- SHH (sonic hedgehog signaling molecule)
- SRI (sorcin)
- TANK (TRAF family member associated NFKB activator)
- TNF (tumor necrosis factor)
- TTR (transthyretin)

Set: Acute fatty liver of pregnancy
